Organism: Mus musculus
Source: miEAA, GO Annotations indirect mature

microRNAs (16):
mmu-miR-3085-3p, mmu-miR-3064-5p, mmu-miR-301b-3p, mmu-miR-17-5p, mmu-miR-5101, mmu-miR-544-5p, mmu-miR-1896, mmu-miR-743a-3p, mmu-miR-743b-3p, mmu-miR-129-2-3p, mmu-miR-129-1-3p, mmu-miR-335-3p, mmu-miR-335-5p, mmu-miR-340-5p, mmu-miR-129-5p, mmu-miR-142a-5p

microRNA set: positive regulation of mitotic metaphase/anaphase transition (GO:0045842)
